Breast_Bieche04_47genes
Homo sapiens, GeneSigDB

Table 3. List of the 47 target genes selected

Tissue: Breast
Study organism: Human
Platform: RT-PCR
Source paper: PMID 15606925, Table31

Genes (46):
CP, CCND1, SRC, MKI67, CAV1, CD44, CDKN2B, RB1, TFF1, CDKN2A, CXCL12, CGA, ESR2, SPP1, TOP2A, KRT19, TIAM1, HMMR, PTTG1, ERBB2, CDH1, PLAU, CXCR4, ETV4, BRCA1,
TERT, AR, LYVE1, DNMT3B, BCL2, SERPINB5, ESR1, SERPINE1, MYC, PGR, RHOC, PTGS2, EGFR, ERBB3, CCNE1, HAS2, SERPINB2, CGB3, ERBB4, BRCA2, AREG
